# FOXF1 (forkhead box F1)

Organism: Homo sapiens
Source: TransmiR v3, ChIP-seq

Level 1: binding at a predicted promoter (34):
- hsa-mir-93
- hsa-mir-3686
- hsa-mir-9898
- hsa-mir-3919
- hsa-mir-548v
- hsa-mir-16-1
- hsa-mir-3150a
- hsa-mir-621
- hsa-mir-101-1
- hsa-mir-570
- hsa-mir-25
- hsa-mir-30c-2
- hsa-mir-1182
- hsa-mir-4753
- hsa-mir-3671
- hsa-mir-9903
- hsa-mir-3668
- hsa-mir-4659b
- hsa-mir-3613
- hsa-mir-15a
- hsa-mir-6090
- hsa-mir-29c
- hsa-mir-4804
- hsa-mir-6762
- hsa-mir-4759
- hsa-mir-26b
- hsa-mir-3666
- hsa-mir-3194
- hsa-mir-106b
- hsa-mir-3191
- hsa-mir-770
- hsa-mir-29b-2
- hsa-mir-4289
- hsa-mir-3135a

Level 2: binding at a promoter supported by high-throughput data (6):
hsa-mir-3129, hsa-mir-3610, hsa-mir-26a-2, hsa-mir-643, hsa-mir-548aw, hsa-mir-3193
